Organism: Bos taurus
Source: Gene Ontology annotations
Aspect: biological process
Evidence codes: IBA biological aspect of ancestor

Genes annotated directly (2):
- LATS1 (large tumor suppressor kinase 1): involved in, IBA
- LATS2 (large tumor suppressor kinase 2): involved in, IBA

Further genes annotated to more specific terms (18):
- BMP10 (bone morphogenetic protein 10)
- DUSP6 (dual specificity phosphatase 6)
- EDN1 (endothelin 1)
- FGF2
- IGF1
- MEF2C (myocyte enhancer factor 2C)
- NOG (noggin)
- NOTCH1 (notch receptor 1)
- PROX1 (prospero homeobox 1)
- SLC6A4 (solute carrier family 6 member 4)
- SMO (smoothened, frizzled class receptor)
- TBX2 (T-box transcription factor 2)
- TBX20 (T-box transcription factor 20)
- VGLL4 (vestigial like family member 4)
- WWC1 (WW and C2 domain containing 1)
- WWC2 (WW and C2 domain containing 2)
- YAP1 (Yes1 associated transcriptional regulator)
- ZFPM2 (zinc finger protein, FOG family member 2)

GO term: regulation of organ growth
Any process that modulates the frequency, rate or extent of growth of an organ of an organism.
Identifier: GO:0046620
Parent terms: is a regulation of developmental growth; is a regulation of multicellular organismal process
Regulates: regulates organ growth
Child terms with annotated genes: negative regulation of organ growth (5); positive regulation of organ growth (12); regulation of heart growth (14)
